Organism: Mus musculus
Source: miEAA, GO Annotations indirect mature

microRNAs (61):
- mmu-miR-27a-3p
- mmu-miR-7b-5p
- mmu-miR-34b-3p
- mmu-miR-466d-3p
- mmu-miR-466c-3p
- mmu-miR-466p-3p
- mmu-miR-215-5p
- mmu-miR-466e-5p
- mmu-miR-466p-5p
- mmu-miR-511-3p
- mmu-miR-466f-3p
- mmu-miR-362-3p
- mmu-miR-466m-3p
- mmu-miR-324-3p
- mmu-miR-466d-5p
- mmu-miR-301b-3p
- mmu-miR-141-3p
- mmu-miR-26a-5p
- mmu-miR-200c-3p
- mmu-miR-297a-5p
- mmu-miR-1199-5p
- mmu-miR-669m-3p
- mmu-miR-338-5p
- mmu-miR-599
- mmu-miR-1970
- mmu-miR-297c-5p
- mmu-miR-466a-5p
- mmu-miR-30e-5p
- mmu-miR-19b-3p
- mmu-miR-466a-3p
- mmu-miR-181a-5p
- mmu-miR-672-5p
- mmu-miR-466e-3p
- mmu-miR-673-5p
- mmu-miR-297b-5p
- mmu-miR-200b-3p
- mmu-miR-27b-3p
- mmu-miR-466o-3p
- mmu-miR-466i-5p
- mmu-miR-297b-3p
- mmu-let-7b-5p
- mmu-miR-694
- mmu-miR-149-5p
- mmu-miR-192-5p
- mmu-miR-466i-3p
- mmu-miR-872-5p
- mmu-miR-17-5p
- mmu-miR-200a-3p
- mmu-miR-1198-5p
- mmu-miR-466k
- mmu-miR-429-3p
- mmu-miR-466b-3p
- mmu-miR-466l-5p
- mmu-miR-3102-3p
- mmu-miR-666-5p
- mmu-miR-466f
- mmu-miR-329-3p
- mmu-miR-1b-5p
- mmu-miR-183-5p
- mmu-miR-467g
- mmu-miR-1187

microRNA set: corticospinal tract morphogenesis (GO:0021957)
